# Dental Plaque

Organism: Homo sapiens
Source: Harmonizome dataset HuGE Navigator Gene-Phenotype Associations
Set type: phenotype
Association: gene-phenotype associations by automated GWAS curation
Measurement: genetic association by text-mining

Genes (20):
CA6, CD14, FCGR2A, FCGR3B, HLA-B, HLA-DQB1, HLA-DRB1, IL10, IL1A, IL1B, IL1RN, IL4, IL6, LTA, MUC7, PPARG, SELE, TLR2, TLR4, TNF
